Set: Panuveitis
Species: Homo sapiens
Database: Enrichr library Rare Diseases GeneRIF ARCHS4 Predictions
Set type: genes associated with a disease
Resource: https://www.ncbi.nlm.nih.gov/gene/about-generif

Genes (200):
NLRC5 LITAF LILRB1 PLEKHO2 EFHD2 SIRPA TNFRSF1B SECTM1 ADGRE5 C5AR1 TGFB1 CSF2RB IRF5 CFP AQP9 MX2 IL17RA ELF4 MYO1F OGFR NCF4 IL10RA GPR132 IRF1 CYBA
CCR5 TNFAIP8 SLC15A3 ELL EHBP1L1 ALOX5 HCLS1 SIGLEC1 CD53 LILRB2 DOCK2 DPEP2 TCIRG1 PIK3AP1 FPR1 EVI2B ABTB1 SELPLG RPS6KA1 PPP1R18 IL4R IFI30 GPSM3 AOAH VASP
HLA-C NOD2 HELZ2 UNC93B1 THEMIS2 LILRB3 SPI1 MAN2B1 NCF1B NPL PARP10 FPR2 PPM1M EMILIN2 ARRB2 ARHGAP25 ADAM8 CD4 RNF19B GPR84 APOBR GMIP C3AR1 CORO1A MOB3A
RIN3 HLA-A SBNO2 DHX58 LRRC25 CD274 MYO9B TRAF1 HCK RASSF5 NFAM1 NCF1 PTAFR TYROBP IL6R VAV1 IFNGR2 LILRB4 APBB1IP NFKB2 PTPN6 ISG20 NFKB1 TNFRSF14 SQOR
EHD1 CD300LB NINJ1 MGAT1 PILRA TYMP ADA2 AKNA LGALS9 HK3 ARHGAP27 LILRA6 HLA-E MYD88 FGR SLAMF7 HLA-B GNAI2 AP5B1 VSIR PARP12 TOM1 PFKFB3 FCGRT TLR2
PLEKHO1 CTSZ OSCAR CD68 SLC43A2 ITGAM CDC42SE1 ARHGAP30 BCL3 CYTH4 TLR4 CEBPB CLEC7A GRN LCP2 ARHGAP9 PIK3R5 LCP1 ARHGAP45 RHOG STK40 MPEG1 AMPD3 ADORA2A CASP4
ZDHHC18 ZC3H12A ARAP1 STX11 NCKAP1L CYTH1 CHST15 TRIM25 TMEM127 STXBP2 PIK3CD PLAUR IRF9 ICAM1 MYO1G PRKCD LAPTM5 PLCB2 CTSS SIGLEC14 WAS ADCY7 NCF2 FMNL1 NADK
LYN TNIP1 FCER1G WIPF1 GBP2 ITGAX NCF1C CCR1 TAP1 RNF149 TLR8 TBXAS1 SMAP2 SIGLEC5 CCRL2 CASP5 CLEC4E SIGLEC9 RELB ACSL1 TNFAIP2 STAT6 LSP1 CD14 ADGRE2
